Organism: Homo sapiens
Source: Harmonizome dataset COMPARTMENTS Curated Protein Localization Evidence Scores
Set type: cellular component
Association: protein-cellular component associations by integrating evidence from manual literature curation
Measurement: association by literature curation

Genes (260):
NT5DC3, GRIN2A, GRIN2B, ZAP70, CHRNB4, CHRNB2, VLDLR, RAMP2, RAMP3, GPR101, MCOLN1, CR2, MUSK, PLXNB1, FCRL5, GPR20, RET, TRAT1, FGFR1, TRPV3, RAMP1, IL23R, ADGRV1, GPRC5C, IL10RB,
CD8B, CD8A, SLITRK5, ITLN1, ROR1, LOXL4, VIPR1, CACNG7, TSHR, FLT1, FLT4, GRM1, GRM7, CD3G, CD3E, CD3D, CHRFAM7A, DDR1, GPR37, IFNL1, TLR4, TLR7, TLR1, TLR2, SYK,
IFNLR1, LRP1B, RNMT, INSRR, PTPRN2, TRPC1, GPR37L1, IMPG2, GPR84, TAS1R2, IGF1R, ITPR3, ITPR2, TNFRSF1A, PTPRA, NR3C2, BMPR1B, EGFR, NPR1, PLXDC1, ACVR1C, IRAK1, LEPR, CD4, ADCYAP1R1,
PIGR, PTPRB, TOLLIP, GPR160, ERBB4, TAOK2, NTRK3, NTRK2, NTRK1, MTTP, GABRQ, LRP2, CHRNA3, GRIN3A, PCM1, P2RX3, P2RX2, GPR63, GPR62, CR1L, GPR119, CD247, ITGB8, NOTCH3, NOTCH2,
NOTCH1, CHRNA2, CD200R1, PEX5L, ITGA11, ITGA10, LY96, LRP8, CHRNA4, ITGB6, ITGB7, ITGB4, ITGB5, ITGB2, CHRNA7, ITGB3, ITGB1, ACVR1, PLA2R1, INSR, LDLR, ITGAV, ITGAL, ITGA1, ITGAD,
APP, ITGA2, IL4R, ITGA4, CSF2RB, GPR61, TM7SF2, GRIN1, ITGA8, OLR1, CCDC6, ITGA3, CACNG5, ADRB3, ERBB2, CNIH3, GRIA1, GRIA2, CNIH2, ITGA9, SDCBP, CACNG2, GABBR2, CD79A, MTNR1A,
IL12RB1, IL6, ADRA2A, HSPD1, ITGAE, CAPRIN2, ITGAM, CHRNE, GABBR1, NRP2, CHRND, GRIA4, CACNG4, ITGA5, ADRB2, RIPK1, PLXNA2, OSM, OSMR, CHRNA6, CHRNB1, AHR, PLXNA4, PLXNA1, NRP1,
GRIN3B, GRIA3, PLXNA3, IL6ST, IL6R, CHRNA5, LRP5, ITGAX, IL13RA1, TGFBR1, SHISA9, TGFBR2, CD74, CACNG8, CACNG3, TRADD, GHR, CHRNB3, CD40, DIABLO, TRAF2, TRAF3, TRAF5, SMAD3, GRIK5,
HTRA2, GRID2, GRID1, CHUK, LRP6, PTK2B, DLG4, GRIK4, GRIK1, CSF1, GRIK2, GRIK3, PTH1R, STXBP5, TRAF6, IKBKB, CHRNA1, RNF31, GRIN2C, GRIN2D, BIRC2, IRS1, ERBB3, CSF1R, ENG,
PORCN, PTPN6, OLFM1, ITGA6, GABRG1, GABRA5, VWC2, CPT1C, DLG3, OLFM2, OLFM3, ABHD6, TSPAN32, EPS8, ITGA7, ABHD12, VWC2L, SHANK1, KCTD12, LYN, NPNT, SACM1L, CD79B, NRN1, CHRNA9,
ITGA2B, LRRTM4, CHRNG, NLGN1, NETO1, NETO2, KCTD8, SHISA6, TLR6, KCTD16

Gene set: receptor complex
Any protein complex that undergoes combination with a hormone, neurotransmitter, drug or intracellular messenger to initiate a change in cell function. (Gene Ontology, GO_0043235)
